Organism: Mus musculus
Source: Mouse Genome Informatics, Mammalian Phenotype annotations of single-gene genotypes

Genes whose perturbation gives this phenotype (1):
- Dyrk1a (dual-specificity tyrosine phosphorylation regulated kinase 1a): Dyrk1a<em1Kzy>/Dyrk1a<+> PMID:29223763

Further genes annotated to more specific terms (29):
- Apaf1 (apoptotic peptidase activating factor 1)
- Casp9 (caspase 9)
- Ccnf (cyclin F)
- Cit (citron)
- Cripto (cripto, EGF-CFC family member)
- Csnk2a1 (casein kinase 2, alpha 1 polypeptide)
- Cycs (cytochrome c, somatic)
- Dennd1a (DENN domain containing 1A)
- Dkk1 (dickkopf WNT signaling pathway inhibitor 1)
- Dync2i1 (dynein 2 intermediate chain 1)
- Dync2i2 (dynein 2 intermediate chain 2)
- En1 (engrailed 1)
- Erf (Ets2 repressor factor)
- Hgs (HGF-regulated tyrosine kinase substrate)
- Hsd17b7 (hydroxysteroid (17-beta) dehydrogenase 7)
- Ift88 (intraflagellar transport 88)
- Kdm2b (lysine (K)-specific demethylase 2B)
- Lmnb1 (lamin B1)
- Otx1 (orthodenticle homeobox 1)
- Otx2 (orthodenticle homeobox 2)
- Pak1ip1 (PAK1 interacting protein 1)
- Pign (phosphatidylinositol glycan anchor biosynthesis, class N)
- Rax (retina and anterior neural fold homeobox)
- Shh (sonic hedgehog signaling molecule)
- Six3 (sine oculis-related homeobox 3)
- Smg9 (SMG9 nonsense mediated mRNA decay factor)
- Ssbp3 (single-stranded DNA binding protein 3)
- Tubb2b (tubulin, beta 2B class IIB)
- Usp14 (ubiquitin specific peptidase 14)

Phenotype: abnormal midbrain size
deviation from the average range of midbrain size compared to normal
Identifier: MP:0012088
Synonyms: abnormal mesencephalon size
Parent terms: is a abnormal brain size; is a abnormal midbrain morphology
Child terms with annotated genes: decreased midbrain size (22); increased midbrain size (8)
